# PMC6233205-41467 2018 7185 MOESM4 ESM.xlsx-b Upregulated Proteins-B List Of Significantly Up-Regulated Proteins

Organism: Homo sapiens
Source: Enrichr library Rummagene signatures
Set type: gene sets mined from supplementary tables of open-access papers
Resource: https://rummagene.com/

Labelled up (55):
ABCC2, AKR1B1, AKR1C1, AKR1C2, AKR1C3, AKR1C4, ALDH1B1, BRAP, CAV2, CAVIN1, CAVIN3, DPH5, DYNLL2, DYNLRB1, EIF2AK1, F3, FRMD3, FSCN1, FTO, GCC1, GCLM, GPX8, GSTM3, HIP1R, HSD17B10,
HSPB8, ITGA1, LGALS9, LGALS9B, LGALS9C, MED6, MT-CO1, PDLIM1, PGM3, PIR, PODXL, PRNP, PTGES, PTS, RARS2, RPL22L1, SEC24D, SERPINB5, SLC16A3, SLC25A32, SLC27A2, SLC6A9, SLC7A1, SPINK6, TMED4,
TMEM167A, TXNRD1, UGDH, UPP1, ZC3HAV1L

Study: PMC6233205
